GO term: gamma-glutamyl-peptidase activity
Species: Xenopus tropicalis
Database: Gene Ontology annotations
Description: Catalysis of the cleavage of a gamma-linked glutamate bond.
Identifier: GO:0034722
Parent terms: is a cysteine-type peptidase activity; is a omega peptidase activity
Aspect: molecular function
Evidence codes: IBA biological aspect of ancestor; IEA electronic annotation

Genes annotated directly (3):
- crb2 (crumbs 2, cell polarity complex component): enables, IBA
- LOC100490929 (gamma-glutamyl hydrolase): enables, IEA
- ggh (gamma-glutamyl hydrolase (conjugase, folylpolygammaglutamyl hydrolase)): enables, IEA; IBA
